spindle pole (GO:0000922)
Caenorhabditis elegans, WormEnrichr library GO Cellular Component GeneRIF

Set type: genes linked to the term through PubMed papers that mention both

Genes (86):
- air-1 (Aurora kinase)
- ajm-1 (Apical junction molecule;Apical junction molecule ajm-1)
- apc-2 (Anaphase-promoting complex subunit 2)
- apr-1 (Adenomatous polyposis coli protein;Adenomatous polyposis coli protein-related protein 1)
- aspm-1 (Calponin-homology (CH) domain-containing protein)
- bmk-1 (Kinesin-like protein)
- cdk-1 (Cyclin-dependent kinase 1)
- chc-1 (putative clathrin heavy chain 1)
- che-10 (Rootletin)
- cki-2 (Cyclin-dependent kinase inhibitor domain-containing protein)
- cls-1 (Protein CLASP-1)
- cls-2 (Protein CLASP-2;TOG domain-containing protein)
- cls-3 (Protein CLASP-3)
- cmd-1 (Calmodulin;EF-hand domain-containing protein)
- csr-1 (Piwi domain-containing protein)
- cyb-1 (G2/mitotic-specific cyclin-B1)
- dhc-1 (Dynein heavy chain, cytoplasmic)
- dhc-3 (Dynein Heavy Chain)
- dnc-1 (Dynactin subunit 1;Dynein associated protein domain-containing protein)
- eat-16 (RGS domain-containing protein;Regulator of G-protein signaling 7)
- efa-6 (Exchange factor for Arf-6)
- fzr-1 (Fizzy-related protein homolog)
- goa-1 (Guanine nucleotide-binding protein G(o) subunit alpha)
- gpa-16 (Guanine nucleotide-binding protein alpha-16 subunit)
- gpr-1 (G-protein regulator 1)
- gpr-2 (G-protein regulator 2)
- grdn-1 (Girdin homolog)
- gsp-1 (Serine/threonine-protein phosphatase PP1-alpha)
- gsp-2 (Serine/threonine-protein phosphatase PP1-beta)
- hcp-1 (HoloCentric chromosome binding Protein)
- hcp-2 (HoloCentric chromosome binding Protein)
- ima-2 (Importin subunit alpha-2)
- imb-1 (Importin N-terminal domain-containing protein)
- klc-2 (Kinesin light chain)
- klp-15 (Kinesin motor domain-containing protein)
- klp-16 (Kinesin motor domain-containing protein)
- klp-18 (Kinesin motor domain-containing protein)
- klp-19 (Kinesin-like protein klp-19)
- klp-7 (Kinesin-like protein)
- let-711 (CCR4-NOT transcription complex subunit let-711)
- let-92 (Serine/threonine-protein phosphatase 2A catalytic subunit)
- let-99 (Protein let-99)
- lin-23 (F-box domain-containing protein;F-box/WD repeat-containing protein lin-23)
- lin-41 (Protein lin-41)
- lin-5 (Spindle apparatus protein lin-5)
- mdf-1 (uncharacterized protein)
- mei-1 (Meiotic spindle formation protein mei-1)
- mei-2 (Meiotic spindle formation protein 2)
- mes-1 (Protein mes-1)
- moe-3 (CCCH-type zinc finger protein moe-3)
- ndc-80 (Kinetochore protein ndc-80)
- nmy-2 (Myosin-11)
- npp-3 (Nuclear Pore complex Protein)
- oma-1 (CCCH-type zinc finger protein oma-1)
- oma-2 (CCCH-type zinc finger protein oma-2)
- paa-1 (putative serine/threonine-protein phosphatase PP2A regulatory subunit)
- pam-1 (Puromycin-sensitive aminopeptidase)
- par-1 (Serine/threonine-protein kinase par-1)
- par-3 (PDZ domain-containing protein;Partitioning defective protein 3)
- par-4 (Serine/threonine-protein kinase par-4)
- par-5 (14-3-3 domain-containing protein;14-3-3-like protein 1)
- pig-1 (Maternal embryonic leucine zipper kinase)
- pph-6 (Serine/threonine-protein phosphatase 6 catalytic subunit)
- pptr-2 (Serine/threonine protein phosphatase 2A regulatory subunit)
- ran-1 (GTP-binding nuclear protein ran-1)
- rsa-1 (Serine/threonine-protein phosphatase 2A regulatory subunit rsa-1)
- rsa-2 (Regulator of spindle assembly protein 2)
- sas-4 (Spindle assembly abnormal protein 4)
- sas-5 (Spindle assembly abnormal protein 5)
- sas-6 (Spindle assembly abnormal protein 6)
- sas-7 (Spindle assembly abnormal protein 7)
- sel-10 (F-box/WD repeat-containing protein sel-10)
- spd-1 (Protein regulator of cytokinesis 1)
- spd-2 (Spindle-defective protein 2)
- spd-5 (Spindle-defective protein 5)
- spdl-1 (Spindly-like protein spdl-1)
- src-1 (Tyrosine protein-kinase src-1)
- sun-1 (Sun domain-containing protein 1)
- sys-1 (Beta-catenin homolog sys-1)
- tac-1 (Transforming acid coiled-coil-containing protein 1)
- tbg-1 (Tubulin gamma chain)
- tpxl-1 (TPX2 domain-containing protein)
- txdc-9 (Thioredoxin domain-containing protein 9)
- ubxn-2 (SEP domain-containing protein;UBX domain-containing protein;UBX domain-containing protein 2)
- zyg-1 (putative serine/threonine-protein kinase zyg-1)
- zyg-9 (Zygote defective protein 9)
